Set: KYSE150 OESOPHAGUS TenPx26
Species: Homo sapiens
Database: Enrichr library CCLE Proteomics 2020
Set type: proteins with high abundance in a cell line or tissue by mass spectrometry
Resource: https://portals.broadinstitute.org/ccle

Genes (525):
AAR2, AATF, ABCA10, ABCF1, ABCG2, ACCS, ACOT4, ADAM22, ADAT1, ADGRG6, ADM, AFAP1L1, AFAP1L2, AHCY, AIMP2, AJUBA, AK4, AKAP10, AKAP9, AKT1S1, ALG14, ALS2CL, AMOTL1, ANGEL2, ANKRD2,
ANXA8, AP4B1, AP4E1, AP4S1, API5, ARAP3, ARFIP2, ARHGAP8, ARHGEF4, ARL5B, ATAT1, ATF3, ATP1A2, AXL, BAG3, BCAR3, BCCIP, BIRC6, BNIP1, BRIX1, BRPF1, BTBD8, C11orf52, C1orf210, C6orf136,
C9orf85, CABLES2, CARMIL1, CARS1, CAV2, CCDC120, CCDC137, CCHCR1, CCNB3, CCNH, CCT3, CCT4, CCT5, CCT6A, CCT7, CCT8, CD274, CD96, CDC123, CDC42SE1, CDH3, CDKN2B, CHORDC1, CHUK, CIP2A,
CLIP4, CLK4, CLMB, CMSS1, CMTM4, CNKSR1, COA1, COL17A1, COL4A1, COL9A2, CPNE2, CRB3, CRYBG2, CTH, CTIF, CTNNA1, CTNNB1, CTTNBP2NL, CYFIP1, CYREN, CYTH3, DAGLA, DALRD3, DDIT4, DDX18,
DDX19B, DDX25, DDX27, DDX47, DFFB, DGCR6, DHTKD1, DHX16, DHX38, DIAPH1, DIAPH3, DMAC1, DNAH12, DNAJC30, DNAJC6, DNM1L, DOLPP1, DPH1, DPH2, DPM1, DPM3, DUS2, DUS4L, DUSP16, DVL3,
DZIP3, EBNA1BP2, ECE2, EFHB, EGFR, EGR1, EIF2S1, EIF2S2, EIF3A, EIF3B, EIF3C, EIF3E, EIF3H, EIF3K, EIF3L, EIF3M, EIF4A1, ELAC2, ELL3, ELOVL5, EMG1, ENDOV, EPRS1, EPS8L2, ERAL1,
ERMP1, ERO1B, ESPNL, EXOC3L4, FAAP24, FADS3, FAF1, FAM186A, FASTKD4, FAT2, FBXL18, FBXW9, FER1L4, FGD5, FGF1, FGFR2, FGL1, FLVCR1, FRS2, FSCN1, FUT1, FZD2, GAS2L3, GEMIN4, GLI3,
GMPR2, GNAQ, GNG10, GNG4, GNL1, GPATCH2, GPKOW, GSDME, GTPBP10, GTPBP4, H1-2, HACD1, HEATR6, HELB, HFE, HMGXB4, HOXB4, HP, HPD, HRH1, HSBP1, HSPB8, HSPBAP1, HYCC1, ICAM1,
IFRD1, IGSF10, IL1RAP, INTS15, INTS9, IPPK, IRS1, ITCH, ITFG2, KARS1, KATNA1, KATNAL2, KATNB1, KATNBL1, KBTBD4, KCTD12, KCTD3, KDM4C, KIAA1671, KIFC3, KIN, KLC3, KLHL18, KLK7, KPTN,
KXD1, LARP4B, LGALS8, LIAT1, LIMA1, LIPH, LIPT1, LLPH, LRRC8E, LSM10, LSM11, LYPLAL1, MACC1, MAGEA3, MAGEA4, MAGEA8, MAPK9, MARVELD1, MB21D2, MCM9, MDM4, MED12L, MEIOC, MET, MICAL2,
MINDY3, MINK1, MIS12, MKRN3, MRPS17, MRPS26, MRS2, MTCL1, MTERF1, MTF1, MYADM, MYBBP1A, MYO1B, MYO1E, N4BP1, NAALAD2, NABP1, NAV2, NCKAP5L, NEK8, NENF, NEURL4, NGDN, NHS, NHSL1,
NIP7, NIPA2, NIPAL1, NKD1, NLE1, NLRC5, NMT2, NOB1, NOC3L, NOG, NOL12, NOP16, NOXA1, NPHP3, NR1H2, NRDE2, NSA2, NSUN5, NUMBL, NXN, ODAD2, OSBPL10, OSBPL11, OSBPL9, OSMR,
OTUD1, OTUD5, OVOL2, PACC1, PACSIN3, PAFAH1B1, PARG, PDGFRL, PDLIM2, PEX16, PEX3, PHKB, PHLDB1, PHLDB2, PHLPP2, PIP5K1A, PISD, PLA2G2D, PLA2G6, PLGRKT, PLPP2, PLS3, PLXDC2, PLXNA2, PLXNB1,
PMS2CL, PNISR, POLL, PPFIBP1, PPP1R13L, PPP1R14C, PPP2R5A, PRMT3, PRMT6, PROSER2, PSAPL1, PSMD10, PSMG1, PTPN1, PTPN14, PTPRF, PTPRG, PURB, PUS3, PWP2, QSER1, R3HDM4, RAB32, RAD51B, RAD51D,
RARS1, RASAL2, RASSF1, RBMS2, REXO4, RFNG, RGP1, RHOD, RIC1, RICTOR, RIOK1, RIPK4, RNF223, RNF26, RP9, RPF2, RPL10, RPL12, RPL13, RPL21, RPL23A, RPL24, RPL27, RPL27A, RPL29,
RPL3, RPL31, RPL32, RPL34, RPL35, RPL36, RPL36A, RPL37, RPL37A, RPL4, RPL5, RPL6, RPL7A, RPL9, RPLP0, RPS23, RPS6KC1, RRP12, RSL24D1, RUVBL2, RWDD2B, SAAL1, SACK1B, SACK1F, SCHIP1,
SCPEP1, SEH1L, SELP, SEMA4A, SENP5, SERPINB13, SETD6, SGMS1, SH2D3A, SH2D5, SH3BP1, SHC1, SHTN1, SIAH1, SLC1A6, SLC25A15, SLC30A7, SLC30A9, SLC35A2, SLC35F2, SLC38A5, SLC39A13, SLC6A11, SLC6A8, SLC71A1,
SLC7A5, SLX9, SMYD2, SMYD4, SNPH, SNX24, SOCS2, SORCS2, SOWAHC, SOX15, SPECC1, SPHK1, SPIDR, SPOUT1, SPRR2D, SPSB2, SRC, SRD5A1, SRGAP1, STAP2, STARD13, STK31, STX11, SURF2, SURF6,
TAF1A, TAF1D, TANC2, TANGO6, TATDN3, TBC1D2, TBC1D8, TBL3, TCP1, TCP11L1, TDP2, TFAP2C, TGFB2, TGIF2, TIGD5, TLCD1, TLCD3A, TLCD4, TMCO6, TMEM102, TMEM186, TMEM33, TMEM54, TNFAIP2, TNK1,
TP63, TPBG, TPD52L1, TRIB3, TRIM16, TRIM35, TRIM44, TRIML2, TRMT10A, TRMT13, TRMT6, TRMT61A, TRNT1, TSR1, TTC27, TTF2, TUBD1, TUBE1, TXLNG, UHRF2, USP31, USP43, UTRN, VKORC1L1, WARS2,
WDR3, WDR36, WDR59, WDR5B, WDR77, WHAMM, WHRN, WWC1, XRCC3, YAE1, YAP1, YBX3, YIPF2, YJU2B, ZBBX, ZBTB21, ZBTB39, ZFAND2B, ZNF286B, ZNF462, ZNF513, ZNRF2, ZSCAN12, ZSCAN29, ZUP1
